microRNA set: HNRNPA1
Species: Homo sapiens
Database: miEAA, NPInter mature

microRNAs (91):
- hsa-miR-101-3p
- hsa-miR-10a-3p
- hsa-miR-1208
- hsa-miR-1229-3p
- hsa-miR-1252-5p
- hsa-miR-128-3p
- hsa-miR-130a-3p
- hsa-miR-130b-3p
- hsa-miR-135a-5p
- hsa-miR-135b-3p
- hsa-miR-138-2-3p
- hsa-miR-141-3p
- hsa-miR-142-3p
- hsa-miR-151a-3p
- hsa-miR-186-3p
- hsa-miR-194-5p
- hsa-miR-19a-3p
- hsa-miR-19b-1-5p
- hsa-miR-200a-3p
- hsa-miR-205-5p
- hsa-miR-2054
- hsa-miR-21-3p
- hsa-miR-2110
- hsa-miR-217-5p
- hsa-miR-219a-5p
- hsa-miR-22-3p
- hsa-miR-221-3p
- hsa-miR-23a-3p
- hsa-miR-23b-3p
- hsa-miR-25-3p
- hsa-miR-296-3p
- hsa-miR-301a-3p
- hsa-miR-301b-3p
- hsa-miR-3065-3p
- hsa-miR-3120-3p
- hsa-miR-3121-3p
- hsa-miR-3147
- hsa-miR-3150a-3p
- hsa-miR-3153
- hsa-miR-3188
- hsa-miR-323a-3p
- hsa-miR-324-3p
- hsa-miR-329-3p
- hsa-miR-331-3p
- hsa-miR-339-5p
- hsa-miR-342-3p
- hsa-miR-346
- hsa-miR-34a-3p
- hsa-miR-34c-5p
- hsa-miR-362-3p
- hsa-miR-369-3p
- hsa-miR-374b-3p
- hsa-miR-378a-5p
- hsa-miR-378b
- hsa-miR-378c
- hsa-miR-378d
- hsa-miR-378e
- hsa-miR-378f
- hsa-miR-378h
- hsa-miR-378i
- hsa-miR-379-3p
- hsa-miR-382-5p
- hsa-miR-383-5p
- hsa-miR-411-3p
- hsa-miR-421
- hsa-miR-422a
- hsa-miR-4254
- hsa-miR-4260
- hsa-miR-4271
- hsa-miR-4295
- hsa-miR-449a
- hsa-miR-449b-3p
- hsa-miR-450a-1-3p
- hsa-miR-454-3p
- hsa-miR-466
- hsa-miR-4782-5p
- hsa-miR-490-3p
- hsa-miR-512-3p
- hsa-miR-541-3p
- hsa-miR-548c-3p
- hsa-miR-548u
- hsa-miR-5590-3p
- hsa-miR-582-3p
- hsa-miR-590-3p
- hsa-miR-608
- hsa-miR-615-3p
- hsa-miR-625-3p
- hsa-miR-641
- hsa-miR-7-2-3p
- hsa-miR-936
- hsa-miR-96-5p
